positive regulation of cytokine biosynthetic process
Homo sapiens, miEAA, miRPathDB GO Biological process mature

microRNAs (6):
hsa-miR-106a-5p, hsa-miR-146a-5p, hsa-miR-146b-5p, hsa-miR-187-3p, hsa-miR-29b-3p, hsa-miR-487b-3p
